spinocerebellar ataxia 17
Drosophila melanogaster, Alliance of Genome Resources disease annotations

An autosomal dominant cerebellar ataxia that is characterized by chorea, dementia, dystonia, spasiticity and seizure, has material basis in CAG repeat expansion in the TBP gene.

Identifier: DOID:0050967
Synonyms: cerebelloparenchymal disorder II; CPD2; CPD, late-onset recessive type; HDL4; Huntington's Disease-Like 4; Huntington Disease-Like 4
Parent terms: is a digenic disease; is a autosomal dominant cerebellar ataxia; is a olivopontocerebellar atrophy
Evidence codes: IEA electronic annotation

Associated genes (1):
- Tbp (TATA binding protein): implicated via orthology, IEA based on SPT15 (Sce), TBP (Hsa), Tbp (Mmu)
